microRNA set: negative regulation of intrinsic apoptotic signaling pathway in response to hydrogen peroxide
Species: Homo sapiens
Database: miEAA, miRPathDB GO Biological process mature

microRNAs (1):
- hsa-miR-222-3p
